Organism: Candida dubliniensis CD36
Source: Gene Ontology annotations
Aspect: biological process
Evidence codes: IEA electronic annotation

Genes annotated directly (3):
- CD36_24040 (uncharacterized protein): acts upstream of or within, IEA
- GND1 (phosphogluconate dehydrogenase (decarboxylating)): acts upstream of or within, IEA
- SOL3 (6-phosphogluconolactonase): acts upstream of or within, IEA

Further genes annotated to more specific terms (1):
- RKI1 (ribose-5-phosphate isomerase)

GO term: pentose-phosphate shunt
The metabolic process in which glucose-6-phosphate is oxidized to form carbon dioxide (CO2) and ribulose 5-phosphate, coupled to reduction of NADP+ to NADPH; ribulose 5-P then enters a series of reactions that can yield biosynthetic precursors (ribose-5-phosphate and erythrose-4-phosphate) and glycolytic intermediates (fructose-6-phosphate and glyceraldehyde-3-phosphate).
Identifier: GO:0006098
Synonyms: hexose monophosphate pathway; pentose phosphate pathway; pentose phosphate shunt; pentose-phosphate pathway
Parent terms: is a NADPH regeneration; is a glucose 6-phosphate metabolic process
Child terms with annotated genes: pentose-phosphate shunt, non-oxidative branch (1)
